Disease: X-linked hypophosphatemic rickets
Species: Mus musculus
Database: Alliance of Genome Resources disease annotations
Description: A rickets that has material basis in X-linked mutations in the PHEX gene that lead to increased circulating levels of FGF-23, a phosphate-regulating hormone (phosphatonin), that leads to reduced renal phosphate reabsorption and consequently abnormal bone mineralization.
Identifier: DOID:0050445
Synonyms: FAMILIAL X-LINKED HYPOPHOSPHATEMIC VITAMIN D REFRACTORY RICKETS; XLH; XLHR; X-linked dominant hypophosphatemic rickets; X-linked hypophosphatemia; X-linked vitamin D resistant rickets
Parent terms: is a X-linked dominant disease; is a Familial Hypophosphatemic Rickets
Evidence codes: IEA electronic annotation; TAS traceable author statement

Associated genes (5):
- Fam20c (FAM20C, golgi associated secretory pathway kinase): marker via orthology, IEA based on FAM20C (Hsa)
- Fgf2 (fibroblast growth factor 2): implicated via orthology, IEA based on FGF2 (Hsa)
- Fgf23 (fibroblast growth factor 23): implicated via orthology, IEA based on FGF23 (Hsa)
- Gy (gyro deletion region): implicated, TAS (Gy) PMID:9063736; TAS (Gy) PMID:15029877
- Phex (phosphate regulating endopeptidase homolog, X-linked): implicated, TAS (Phex<Hyp-Duk>) PMID:15029877; TAS (Phex<Hyp-2J>) PMID:15029877; TAS (Phex<Ska1>) PMID:12414538; 9 more | implicated via orthology, IEA based on PHEX (Hsa)
